centriole (GO:0005814)
Mus musculus, miEAA, GO Annotations indirect mature

microRNAs (168):
mmu-let-7b-5p, mmu-miR-10a-5p, mmu-miR-10b-5p, mmu-miR-1187, mmu-miR-1192, mmu-miR-1194, mmu-miR-1195, mmu-miR-1198-5p, mmu-miR-1199-5p, mmu-miR-124-3p, mmu-miR-125b-5p, mmu-miR-129-1-3p, mmu-miR-129-2-3p, mmu-miR-129-5p, mmu-miR-135a-5p, mmu-miR-135b-5p, mmu-miR-136-5p, mmu-miR-138-5p, mmu-miR-139-5p, mmu-miR-140-5p, mmu-miR-15a-5p, mmu-miR-17-5p, mmu-miR-181a-5p, mmu-miR-184-3p, mmu-miR-186-5p,
mmu-miR-1896, mmu-miR-1929-5p, mmu-miR-1930-5p, mmu-miR-1932, mmu-miR-1933-3p, mmu-miR-1934-5p, mmu-miR-194-5p, mmu-miR-1943-5p, mmu-miR-1948-3p, mmu-miR-1950, mmu-miR-1955-5p, mmu-miR-1956, mmu-miR-1960, mmu-miR-199a-5p, mmu-miR-19b-3p, mmu-miR-1a-3p, mmu-miR-1b-5p, mmu-miR-200b-3p, mmu-miR-200c-3p, mmu-miR-216b-5p, mmu-miR-22-3p, mmu-miR-223-3p, mmu-miR-24-3p, mmu-miR-26a-5p, mmu-miR-28b,
mmu-miR-28c, mmu-miR-290a-5p, mmu-miR-292a-5p, mmu-miR-297b-3p, mmu-miR-298-5p, mmu-miR-301b-3p, mmu-miR-3059-5p, mmu-miR-3064-5p, mmu-miR-3065-5p, mmu-miR-3066-5p, mmu-miR-3074-2-3p, mmu-miR-3082-5p, mmu-miR-3085-3p, mmu-miR-3087-3p, mmu-miR-3089-5p, mmu-miR-3090-3p, mmu-miR-3097-3p, mmu-miR-30e-5p, mmu-miR-3106-5p, mmu-miR-3110-5p, mmu-miR-324-3p, mmu-miR-324-5p, mmu-miR-326-3p, mmu-miR-329-3p, mmu-miR-335-3p,
mmu-miR-335-5p, mmu-miR-337-3p, mmu-miR-339-5p, mmu-miR-340-5p, mmu-miR-344d-3p, mmu-miR-344e-3p, mmu-miR-3470a, mmu-miR-3470b, mmu-miR-3471, mmu-miR-3472, mmu-miR-3475-3p, mmu-miR-34b-3p, mmu-miR-362-3p, mmu-miR-363-5p, mmu-miR-370-3p, mmu-miR-374c-5p, mmu-miR-376c-3p, mmu-miR-409-3p, mmu-miR-410-3p, mmu-miR-425-5p, mmu-miR-429-3p, mmu-miR-434-3p, mmu-miR-448-5p, mmu-miR-450a-5p, mmu-miR-453,
mmu-miR-466a-3p, mmu-miR-466a-5p, mmu-miR-466b-3p, mmu-miR-466c-3p, mmu-miR-466d-3p, mmu-miR-466d-5p, mmu-miR-466e-3p, mmu-miR-466e-5p, mmu-miR-466f-3p, mmu-miR-466h-5p, mmu-miR-466i-3p, mmu-miR-466i-5p, mmu-miR-466j, mmu-miR-466k, mmu-miR-466l-5p, mmu-miR-466m-3p, mmu-miR-466m-5p, mmu-miR-466n-5p, mmu-miR-466o-3p, mmu-miR-466p-3p, mmu-miR-466p-5p, mmu-miR-467g, mmu-miR-470-5p, mmu-miR-495-3p, mmu-miR-504-5p,
mmu-miR-5098, mmu-miR-5101, mmu-miR-511-3p, mmu-miR-5113, mmu-miR-5114, mmu-miR-5119, mmu-miR-5121, mmu-miR-5124a, mmu-miR-5125, mmu-miR-5133, mmu-miR-5135, mmu-miR-541-5p, mmu-miR-546, mmu-miR-568, mmu-miR-582-5p, mmu-miR-665-3p, mmu-miR-666-3p, mmu-miR-669b-5p, mmu-miR-669d-5p, mmu-miR-669f-3p, mmu-miR-669h-3p, mmu-miR-669k-3p, mmu-miR-669m-5p, mmu-miR-686, mmu-miR-691,
mmu-miR-694, mmu-miR-698-3p, mmu-miR-703, mmu-miR-706, mmu-miR-709, mmu-miR-717, mmu-miR-743a-3p, mmu-miR-743b-3p, mmu-miR-744-5p, mmu-miR-758-3p, mmu-miR-759, mmu-miR-7b-5p, mmu-miR-804, mmu-miR-875-5p, mmu-miR-876-3p, mmu-miR-876-5p, mmu-miR-883a-5p, mmu-miR-9-5p
